# Agnathia-holoprosencephaly-situs inversus syndrome ORPHA:990

Organism: Homo sapiens
Source: Enrichr library Orphanet Augmented 2021
Set type: genes associated with a disease
Resource: http://www.orphadata.org/

Genes (102):
- ADAMTS12 (ADAM metallopeptidase with thrombospondin type 1 motif 12)
- ADGRL2 (adhesion G protein-coupled receptor L2)
- ANGPTL2 (angiopoietin like 2)
- ANK2 (ankyrin 2)
- ANTXR1 (ANTXR cell adhesion molecule 1)
- BOC (BOC cell adhesion associated, oncogene regulated)
- CACHD1 (cache domain containing 1)
- CACNA2D1 (calcium voltage-gated channel auxiliary subunit alpha2delta 1)
- CDH11 (cadherin 11)
- CDO1 (cysteine dioxygenase type 1)
- CHRDL1 (chordin like 1)
- CNN3 (calponin 3)
- COL11A1 (collagen type XI alpha 1 chain)
- COL14A1 (collagen type XIV alpha 1 chain)
- COL1A2 (collagen type I alpha 2 chain)
- COL4A1 (collagen type IV alpha 1 chain)
- COL5A2 (collagen type V alpha 2 chain)
- CRMP1 (collapsin response mediator protein 1)
- CSRNP3 (cysteine and serine rich nuclear protein 3)
- DCLK1 (doublecortin like kinase 1)
- DDR2 (discoidin domain receptor tyrosine kinase 2)
- DKK3 (dickkopf Wnt signaling pathway inhibitor 3)
- DOK5 (docking protein 5)
- DPYSL3 (dihydropyrimidinase like 3)
- DZIP1 (DAZ interacting zinc finger protein 1)
- EDIL3 (EGF like and discoidin domains 3)
- EDNRA (endothelin receptor type A)
- EFS (embryonal Fyn-associated substrate)
- EML1 (EMAP like 1)
- ETV1 (ETS variant transcription factor 1)
- FAM13C (family with sequence similarity 13 member C)
- FBN1 (fibrillin 1)
- FBXL7 (F-box and leucine rich repeat protein 7)
- FGFR1 (fibroblast growth factor receptor 1)
- FIBIN (fin bud initiation factor homolog)
- FLNC (filamin C)
- FRZB (frizzled related protein)
- FSTL1 (follistatin like 1)
- GAP43 (growth associated protein 43)
- GJA1 (gap junction protein alpha 1)
- GLI2 (GLI family zinc finger 2)
- GLI3 (GLI family zinc finger 3)
- GPC6 (glypican 6)
- GPRC5B (G protein-coupled receptor class C group 5 member B)
- ID4 (inhibitor of DNA binding 4)
- IGDCC4 (immunoglobulin superfamily DCC subclass member 4)
- IGFBP5 (insulin like growth factor binding protein 5)
- KCNT2 (potassium sodium-activated channel subfamily T member 2)
- LDB2 (LIM domain binding 2)
- LMOD1 (leiomodin 1)
- LRCH2 (leucine rich repeats and calponin homology domain containing 2)
- LRFN5 (leucine rich repeat and fibronectin type III domain containing 5)
- LRP4 (LDL receptor related protein 4)
- MAGEL2 (MAGE family member L2)
- MAP1B (microtubule associated protein 1B)
- MAP6 (microtubule associated protein 6)
- MEGF10 (multiple EGF like domains 10)
- MMP16 (matrix metallopeptidase 16)
- MMP2 (matrix metallopeptidase 2)
- MPDZ (multiple PDZ domain crumbs cell polarity complex component)
- NES (nestin)
- NFATC4 (nuclear factor of activated T cells 4)
- NLGN1 (neuroligin 1)
- NTM (neurotrimin)
- OTX2 (orthodenticle homeobox 2)
- PABPC5 (poly(A) binding protein cytoplasmic 5)
- PCDH18 (protocadherin 18)
- PCDH19 (protocadherin 19)
- PCDHB15 (protocadherin beta 15)
- PCDHGB7 (protocadherin gamma subfamily B, 7)
- PDGFRA (platelet derived growth factor receptor alpha)
- PDPN (podoplanin)
- PDZRN3 (PDZ domain containing ring finger 3)
- PLPPR4 (phospholipid phosphatase related 4)
- PRKG1 (protein kinase cGMP-dependent 1)
- PRRX1 (paired related homeobox 1)
- PTN (pleiotrophin)
- PTPRD (protein tyrosine phosphatase receptor type D)
- PTPRG (protein tyrosine phosphatase receptor type G)
- PTPRZ1 (protein tyrosine phosphatase receptor type Z1)
- RNF150 (ring finger protein 150)
- ROBO1 (roundabout guidance receptor 1)
- RUNX1T1 (RUNX1 partner transcriptional co-repressor 1)
- SEMA6D (semaphorin 6D)
- SFRP1 (secreted frizzled related protein 1)
- SFRP2 (secreted frizzled related protein 2)
- SLIT2 (slit guidance ligand 2)
- SNCAIP (synuclein alpha interacting protein)
- SULF1 (sulfatase 1)
- TCEAL7 (transcription elongation factor A like 7)
- TENM3 (teneurin transmembrane protein 3)
- THY1 (Thy-1 cell surface antigen)
- TMEM200C (transmembrane protein 200C)
- TMEM35A (transmembrane protein 35A)
- TMEM47 (transmembrane protein 47)
- TRO (trophinin)
- TRPC4 (transient receptor potential cation channel subfamily C member 4)
- TSPAN11 (tetraspanin 11)
- TUBB2B (tubulin beta 2B class IIb)
- ZFHX4 (zinc finger homeobox 4)
- ZNF423 (zinc finger protein 423)
- ZNF521 (zinc finger protein 521)
